Disease: anencephaly
Species: Mus musculus
Database: Alliance of Genome Resources disease annotations
Description: A congenital nervous system abnormality characterized by failure of the anterior neuropore to close resulting in partial or complete absence of the cranial vault accompanied by absence of overlying tissues, including the brain and cerebral hemispheres, skull and scalp.
Identifier: DOID:0060668
Synonyms: anencephalia; anencephalias; anencephalus; ANPH; aprosencephalies; Aprosencephaly
Parent terms: is a neural tube defect; is a congenital nervous system abnormality; is a Abnormalities, Severe Teratoid
Child terms with annotated genes: hydranencephaly (6)
Evidence codes: IEA electronic annotation; TAS traceable author statement

Associated genes (7):
- Trim36 (tripartite motif-containing 36): implicated via orthology, IEA based on TRIM36 (Hsa)
- Mtrr (5-methyltetrahydrofolate-homocysteine methyltransferase reductase): implicated via orthology, IEA based on MTRR (Hsa)
- Lmo4 (LIM domain only 4): implicated, TAS (Lmo4<tm1.1Gng>) PMID:15691703
- Rpgrip1l (Rpgrip1-like): implicated via orthology, IEA based on RPGRIP1L (Hsa)
- Nuak2 (NUAK family, SNF1-like kinase, 2): implicated via orthology, IEA based on NUAK2 (Hsa)
- Efna5 (ephrin A5): implicated, TAS (Efna5<tm1Ddmo>) PMID:11089974
- Cecr2 (CECR2, histone acetyl-lysine reader): implicated, TAS (Cecr2<Gt(pGT1)1Hemc>) PMID:15640247

Shown not to apply (1):
- Cecr2 : not implicated, TAS (Cecr2<Gt(pGT1)1Hemc>) PMID:15640247

Further genes annotated to more specific terms (6):
- Flvcr2 (feline leukemia virus subgroup C cellular receptor 2)
- Slc7a2 (solute carrier family 7 (cationic amino acid transporter, y+ system), member 2)
- Cep55 (centrosomal protein 55)
- Slc7a1 (solute carrier family 7 (cationic amino acid transporter, y+ system), member 1)
- Slc7a3 (solute carrier family 7 (cationic amino acid transporter, y+ system), member 3)
- AU018091 (expressed sequence AU018091)
